Organism: Rattus norvegicus
Source: Rat Genome Database disease ontology annotations
Evidence codes: ISO sequence orthology

Genes annotated directly (1):
- Trim44 (tripartite motif-containing 44): ISO from OMIM; ISO from ClinVar PMID:25741868

Disease: Aniridia 3
Identifier: DOID:9001549
Synonyms: AN3
Parent terms: is a aniridia
